Disease: Carcinoma, Non-Small-Cell Lung
Species: Homo sapiens
Database: Comparative Toxicogenomics Database
Identifier: MESH:D002289

Marker or mechanism genes (147):
- SLC22A10 (solute carrier family 22 member 10 (gene/pseudogene)): PMID 30705370
- CCNB1 (cyclin B1): PMID 34837450
- ABCB1 (ATP binding cassette subfamily B member 1): PMID 20627363
- FASLG (Fas ligand): PMID 21807637
- PLBD1 (phospholipase B domain containing 1): PMID 15496427
- GPR135 (G protein-coupled receptor 135): PMID 28722770
- PSAT1 (phosphoserine aminotransferase 1): PMID 26482881
- FGFR1 (fibroblast growth factor receptor 1): PMID 22286583, 27794399
- BIRC5 (baculoviral IAP repeat containing 5): PMID 16382892
- LAMC2 (laminin subunit gamma 2): PMID 30381462
- ERGIC3 (ERGIC and golgi 3): PMID 27588471
- SELENOS (selenoprotein S): PMID 20471133
- FGF9 (fibroblast growth factor 9): PMID 19358281
- NFE2L2 (NFE2 like bZIP transcription factor 2): PMID 22684020, 26482881, 33148531
- VEGFA (vascular endothelial growth factor A): PMID 15956251
- STAT3 (signal transducer and activator of transcription 3): PMID 21549414
- RECK (reversion inducing cysteine rich protein with kazal motifs): PMID 17233834
- EGFR (epidermal growth factor receptor): PMID 21336183, 21440325, 21478906, 21777763, 21782507
- MIR1246 (microRNA 1246): PMID 22048643
- MET (MET proto-oncogene, receptor tyrosine kinase): PMID 21623265, 21815704, 22787409, 24688052
- SOD2 (superoxide dismutase 2): PMID 11731445, 17094902
- NDRG1 (N-myc downstream regulated 1): PMID 15341671
- KIT (KIT proto-oncogene, receptor tyrosine kinase): PMID 24688052
- KRAS (KRas proto-oncogene, GTPase): PMID 21336183, 22617245, 22787409, 22887466, 23435014
- MXRA5 (matrix remodeling associated 5): PMID 22696596
- IL6R (interleukin 6 receptor): PMID 22552503
- MIR301A (microRNA 301a): PMID 35305058
- PHLDA2 (pleckstrin homology like domain family A member 2): PMID 15496427
- KEAP1 (kelch like ECH associated protein 1): PMID 22684020
- RASSF1 (Ras association domain family member 1): PMID 18337602
- MS4A1 (membrane spanning 4-domains A1): PMID 22514692
- OIP5-AS1 (OIP5 antisense RNA 1): PMID 35044041
- KDM1A (lysine demethylase 1A): PMID 22493729
- RAF1 (Raf-1 proto-oncogene, serine/threonine kinase): PMID 16862215
- CARD18 (caspase recruitment domain family member 18): PMID 22514692
- FOXM1 (forkhead box M1): PMID 18345025, 19672312
- E2F7 (E2F transcription factor 7): PMID 29754146
- PHGDH (phosphoglycerate dehydrogenase): PMID 26482881
- COL7A1 (collagen type VII alpha 1 chain): PMID 30381462
- GSTM2 (glutathione S-transferase mu 2): PMID 19900515
- DAPK1 (death associated protein kinase 1): PMID 11313923
- RHEB (Ras homolog, mTORC1 binding): PMID 20554106
- E2F3 (E2F transcription factor 3): PMID 29754146
- SNAP47 (synaptosome associated protein 47): PMID 34664776
- CHGA (chromogranin A): PMID 21595568
- SHMT2 (serine hydroxymethyltransferase 2): PMID 26482881
- CAT (catalase): PMID 11731445
- HIF1A (hypoxia inducible factor 1 subunit alpha): PMID 30381462
- CD9 (CD9 molecule): PMID 17043644
- CST6 (cystatin E/M): PMID 17043644
- RB1 (RB transcriptional corepressor 1): PMID 16862215
- BEND4 (BEN domain containing 4): PMID 28722770
- WEE1 (WEE1 G2 checkpoint kinase): PMID 34664776
- SDC4 (syndecan 4): PMID 22919003
- GCLC (glutamate-cysteine ligase catalytic subunit): PMID 15496427
- ROS1 (ROS proto-oncogene 1, receptor tyrosine kinase): PMID 22215748, 22585869, 22617245, 22919003
- CYLD (CYLD lysine 63 deubiquitinase): PMID 17043644
- CASP8 (caspase 8): PMID 20471133
- ADAMTS1 (ADAM metallopeptidase with thrombospondin type 1 motif 1): PMID 19027488
- ITGB4 (integrin subunit beta 4): PMID 27107458
- E2F6 (E2F transcription factor 6): PMID 29754146
- PXN (paxillin): PMID 21159652
- PRAME (PRAME nuclear receptor transcriptional regulator): PMID 16179254
- UCHL1 (ubiquitin C-terminal hydrolase L1): PMID 17094902
- ZSCAN31 (zinc finger and SCAN domain containing 31): PMID 28722770
- CORO1C (coronin 1C): PMID 15496427
- CLPTM1L (CLPTM1 like): PMID 22675468
- AKR1C1 (aldo-keto reductase family 1 member C1): PMID 17094902
- ENO1 (enolase 1): PMID 17094902
- CA9 (carbonic anhydrase 9): PMID 30381462
- PYCARD (PYD and CARD domain containing): PMID 16778195
- MIR30C1 (microRNA 30c-1): PMID 20889907
- IL10 (interleukin 10): PMID 20471133
- GIPR (gastric inhibitory polypeptide receptor): PMID 17094902
- NOTCH3 (notch receptor 3): PMID 21994468
- SLC34A2 (solute carrier family 34 member 2): PMID 22617245, 22919003
- MIR346 (microRNA 346): PMID 27777383
- RRM1 (ribonucleotide reductase catalytic subunit M1): PMID 21496433
- KIF5B (kinesin family member 5B): PMID 21757253
- SOCS2 (suppressor of cytokine signaling 2): PMID 35305058
- E2F5 (E2F transcription factor 5): PMID 29754146
- MYC (MYC proto-oncogene, bHLH transcription factor): PMID 24688052
- TMEM135 (transmembrane protein 135): PMID 30705370
- ITGB1 (integrin subunit beta 1): PMID 21478906
- CD74 (CD74 molecule): PMID 22919003
- MTOR (mechanistic target of rapamycin kinase): PMID 30705370
- TERT (telomerase reverse transcriptase): PMID 21252717
- CDKN2A (cyclin dependent kinase inhibitor 2A): PMID 18337602, 19375815
- CDH13 (cadherin 13): PMID 18337602
- NCOA3 (nuclear receptor coactivator 3): PMID 20852035
- E2F2 (E2F transcription factor 2): PMID 29754146
- XPC (XPC complex subunit, DNA damage recognition and repair factor): PMID 27777383
- PRDX1 (peroxiredoxin 1): PMID 17094902
- AREG (amphiregulin): PMID 15496427, 16230376
- SYP (synaptophysin): PMID 21595568
- FOXO3 (forkhead box O3): PMID 19380174
- MIR29A (microRNA 29a): PMID 22048643
- NEK2 (NIMA related kinase 2): PMID 28509438
- DUSP3 (dual specificity phosphatase 3): PMID 15496427
- DEUP1 (deuterosome assembly protein 1): PMID 30705370
- RRAD (RRAD, Ras related glycolysis inhibitor and calcium channel regulator): PMID 17195088
- FOXA1 (forkhead box A1): PMID 32717239
- PPIA (peptidylprolyl isomerase A): PMID 17094902
- CXCL8 (C-X-C motif chemokine ligand 8): PMID 15956251
- EML4 (EMAP like 4): PMID 17625570, 21757253, 21767331, 22568572, 22617245
- TRMT11 (tRNA methyltransferase 11): PMID 30705370
- PGAM1 (phosphoglycerate mutase 1): PMID 17094902
- MMP9 (matrix metallopeptidase 9): PMID 21789004
- E2F8 (E2F transcription factor 8): PMID 29754146
- MAGEA6 (MAGE family member A6): PMID 35285568
- AVEN (apoptosis and caspase activation inhibitor): PMID 15496427
- MMP11 (matrix metallopeptidase 11): PMID 10741738
- ERCC1 (ERCC excision repair 1, endonuclease non-catalytic subunit): PMID 21553054, 23912706
- TP53BP1 (tumor protein p53 binding protein 1): PMID 30705370
- LINC00880 (long independently transcribed non-coding RNA 880): PMID 27322209
- MIR638 (microRNA 638): PMID 22048643
- MMP1 (matrix metallopeptidase 1): PMID 20471133
- TGFA (transforming growth factor alpha): PMID 16230376
- MIR205 (microRNA 205): PMID 21563230
- CERT1 (ceramide transporter 1): PMID 15496427
- LRRC59 (leucine rich repeat containing 59): PMID 30705370
- MDM2 (MDM2 proto-oncogene): PMID 19941079, 21268124
- CHFR (checkpoint with forkhead and ring finger domains): PMID 20705357
- FHIT (fragile histidine triad diadenosine triphosphatase): PMID 11788890
- NQO1 (NAD(P)H quinone dehydrogenase 1): PMID 21479364, 9865924
- OXTR (oxytocin receptor): PMID 17043644
- IL12A-AS1 (IL12A antisense RNA 1): PMID 29059373
- RBM7 (RNA binding motif protein 7): PMID 15496427
- LGALS1 (galectin 1): PMID 17094902
- OSMR (oncostatin M receptor): PMID 15496427
- MT3 (metallothionein 3): PMID 17043644
- PRR13 (proline rich 13): PMID 21157449
- MACIR (macrophage immunometabolism regulator): PMID 30705370
- GSTP1 (glutathione S-transferase pi 1): PMID 17094902
- HES1 (hes family bHLH transcription factor 1): PMID 21994468
- ALK (ALK receptor tyrosine kinase): PMID 17625570, 20979469, 20979473, 21102269, 21336183
- ENO2 (enolase 2): PMID 21595568
- CYP2E1 (cytochrome P450 family 2 subfamily E member 1): PMID 16142352
- GRIK2 (glutamate ionotropic receptor kainate type subunit 2): PMID 30705370
- ZNF462 (zinc finger protein 462): PMID 29059373
- APC (APC regulator of Wnt signaling pathway): PMID 18337602
- CCNH (cyclin H): PMID 30705370
- E2F1 (E2F transcription factor 1): PMID 29754146
- TP53 (tumor protein p53): PMID 17290066, 23435014, 24688052, 30381462
- NNAT (neuronatin): PMID 17043644
- RNF168 (ring finger protein 168): PMID 34873829
- ATF3 (activating transcription factor 3): PMID 17043644

Therapeutic target genes (8):
- AXL (AXL receptor tyrosine kinase): PMID 22751098
- MIR126 (microRNA 126): PMID 20097187
- PTHLH (parathyroid hormone like hormone): PMID 17676588
- MIR625 (microRNA 625): PMID 34664776
- CSF3 (colony stimulating factor 3): PMID 7692001
- FAT1 (FAT atypical cadherin 1): PMID 34390292
- MIR145 (microRNA 145): PMID 20097187
- MEOX1 (mesenchyme homeobox 1): PMID 34837450
